Organism: Xenopus laevis
Source: Gene Ontology annotations
Aspect: biological process
Evidence codes: IMP mutant phenotype; ISS sequence or structural similarity

Genes annotated directly (7):
- gata4.S (GATA binding protein 4 S homeolog): acts upstream of or within, IMP PMID:18804460
- prmt1.S (protein arginine methyltransferase 1 S homeolog): acts upstream of or within, ISS
- prmt1.L (protein arginine methyltransferase 1 L homeolog): acts upstream of or within, ISS
- ctnnb1.L (catenin beta 1 L homeolog): acts upstream of or within, IMP PMID:18804460
- wnt6.S (Wnt family member 6 S homeolog): acts upstream of or within, IMP PMID:18804460
- gata6.L (GATA binding protein 6 L homeolog): acts upstream of or within, IMP PMID:18804460
- sfrp5.L (secreted frizzled-related protein 5 L homeolog): acts upstream of or within, IMP PMID:18981481

Further genes annotated to more specific terms (4):
nrg1.L, fkbp1a.L, adprhl1.L, adprhl1.S

GO term: cardiac muscle tissue development
The process whose specific outcome is the progression of cardiac muscle over time, from its formation to the mature structure.
Identifier: GO:0048738
Synonyms: heart muscle development
Parent terms: is a striated muscle tissue development; part of heart development
Child terms with annotated genes: ventricular cardiac muscle tissue development (1); cardiac muscle cell differentiation (3); cardiac muscle tissue morphogenesis (1)
